PRKD3 (Homo sapiens): relations recorded in curated interaction databases

PRKD3 interacts with ALDH5A1 (IntAct/BioGRID) [PMID 32707033]; ANLN (BioGRID) [PMID 31586073]; ANXA5 (IntAct/BioGRID) [PMID 32707033]; ATAD3B (IntAct/BioGRID) [PMID 32707033]; ATP5PO (IntAct/BioGRID) [PMID 32707033]; AXL (BioGRID) [PMID 35384245]; BAG1 (BioGRID) [PMID 34428256]; BCL6 (BioGRID/HPRD) [PMID 16147992]; CHM (IntAct) [PMID 19615732]; CIT (BioGRID) [PMID 31586073]; CLEC16A (BioGRID) [PMID 36538041]; DDR2 (BioGRID) [PMID 35384245]; DLAT (IntAct/BioGRID) [PMID 21988832]; EXTL3 (BioGRID) [PMID 33961781]; FKBP5 (BioGRID) [PMID 35271311]; FUCA1 (IntAct/BioGRID) [PMID 32707033]; GSK3A (HPRD) [PMID 11035810]; HDAC2 (BioGRID) [PMID 35271311]; HDAC5 (BioGRID) [PMID 21081666]; IDH3G (BioGRID) [PMID 36736316]; IGF1R (BioGRID) [PMID 35384245]; IKBKG (IntAct/BioGRID) [PMID 20098747]; KIF14 (BioGRID) [PMID 31586073]; KLF15 (BioGRID) [PMID 35140242]; KPNA2 (HPRD) [PMID 16380377].
PRKD3 interacts with KPNB1 (HPRD) [PMID 16380377]; LAMTOR1 (BioGRID) [PMID 34079125]; LMTK2 (BioGRID) [PMID 35384245]; LMTK3 (BioGRID) [PMID 35384245]; LTK (BioGRID) [PMID 35384245]; MED29 (BioGRID) [PMID 35271311]; MYH3 (IntAct/BioGRID) [PMID 23414517]; NDUFA4 (IntAct/BioGRID) [PMID 32707033]; NUDT3 (IntAct/BioGRID) [PMID 21900206]; PELP1 (IntAct/BioGRID) [PMID 32707033]; PER2 (BioGRID) [PMID 35122331]; PI4KB (BIND) [PMID 16100512]; PKM (IntAct) [PMID 24606918]; PLEKHA4 (BioGRID) [PMID 31091453]; POLL (IntAct/BioGRID) [PMID 32296183]; PRKD1 (IntAct/BioGRID) [PMID 32707033, 33961781, 35271311]; PRKD2 (IntAct/BioGRID) [PMID 26496610, 32707033, 33961781, 35271311]; PRKN (BioGRID) [PMID 35256949]; PSMD13 (IntAct/BioGRID) [PMID 32707033]; RAB11A (BioGRID) [PMID 29568061]; RAB7A (IntAct/BioGRID) [PMID 32707033, 34432599]; RAE1 (BioGRID) [PMID 19615732]; RAF1 (BioGRID) [PMID 36244648]; RAN (BioGRID) [PMID 35271311]; RHOB (BioGRID) [PMID 34079125].
PRKD3 interacts with ROR1 (BioGRID) [PMID 35384245]; SH3GLB2 (IntAct/BioGRID) [PMID 32707033]; SKA2 (IntAct/BioGRID) [PMID 21988832]; SNX33 (BioGRID) [PMID 36736316]; SPRTN (BioGRID) [PMID 33567341]; STAT1 (BioGRID) [PMID 32123171]; TAF1 (IntAct/BioGRID) [PMID 23414517]; TGOLN2 (BioGRID) [PMID 29568061]; TP53 (BioGRID) [PMID 32807901]; TRIM25 (BioGRID) [PMID 29117863]; TRIM67 (BioGRID) [PMID 36215168]; UBE2M (IntAct/BioGRID) [PMID 32707033]; UBL4A (BioGRID) [PMID 23246001]; VAMP2 (IntAct/HPRD) [PMID 17196367]; VIRMA (BioGRID) [PMID 29507755].